CTD Gene-Disease Associations
Organism: Homo sapiens
Source: Harmonizome
Disease-gene interactions from manually curated literature

## Potassium aggravated myotonia
Potassium-aggravated myotonia (PAM) is a muscular channelopathy presenting with a pure myotonia dramatically aggravated by potassium ingestion, with variable cold sensitivity and no episodic weakness. This group includes three forms: myotonia fluctuans, myotonia permanens, and acetazolamide-responsive myotonia (see these terms). (Orphanet Rare Disease Ontology, Orphanet_612)
Genes: SCN4A

## Popliteal Pterygium Syndrome
NT MGI. (Human Disease Ontology, DOID_0060055)
Genes: IRF6

## Cataract, Age-Related Cortical, 1
Genes: CTRCT28

## Basal Cell Nevus Syndrome
OMIM mapping confirmed by DO. [SN]. (Human Disease Ontology, DOID_2512)
Genes: PTCH1, GLI2

## Skeletal Defects, Genital Hypoplasia, And Mental Retardation
Genes: ZBTB16

## Lethal Congenital Contracture Syndrome 2
Genes: ERBB3

## Charcot-Marie-Tooth Disease, Dominant Intermediate D
Genes: MPZ

## Angiopathy, Hereditary, With Nephropathy, Aneurysms, And Muscle Cramps
Genes: COL4A1

## Spastic paraplegia 14, autosomal recessive
Genes: SPG14

## FANCONI ANEMIA, COMPLEMENTATION GROUP E
Genes: FANCE

## Charcot-Marie-Tooth disease, Type 2B
Genes: RAB7A

## Cri-du-Chat Syndrome
OMIM mapping confirmed by DO. [SN]. (Human Disease Ontology, DOID_12580)
Genes: CTNND2, TERT

## LEBER CONGENITAL AMAUROSIS 15
Genes: TULP1

## Myelodysplastic-Myeloproliferative Diseases
Genes: EZH2

## Amyotrophic Lateral Sclerosis, Sporadic
Genes: PON1, FMO1

## Glycogen Storage Disease XIII
Genes: ENO3

## Inflammatory Bowel Disease 4
Genes: IBD4

## Immunoglobulin a deficiency 1
Genes: IGAD1

## Febrile Convulsions, Familial, 1
Genes: FEB1

## ASTHMA-RELATED TRAITS, SUSCEPTIBILITY TO, 6
Genes: ASRT6

## Long Qt Syndrome 11
Genes: AKAP9

## Landau-Kleffner Syndrome
OMIM mapping confirmed by DO. [SN]. (Human Disease Ontology, DOID_2538)
Genes: GRIN2A

## MUCOLIPIDOSIS III ALPHA/BETA
Genes: GNPTAB

## Waardenburg syndrome, type 4
Genes: EDN3

## Pituitary ACTH Hypersecretion
Genes: PPARG, POMC, USP8

## Raine syndrome
Genes: FAM20C

## Parkinson Disease 3, Autosomal Dominant Lewy Body
Genes: PARK3

## Borjeson-Forssman-Lehmann syndrome
An X-linked disease that is characterized by intellectual disability, truncal obesity, seizures, hypogonadism, developmental delay, distinctive facial features, tapered fingers and short toes and has_material_basis_in X-linked recessive inheritance of mutations in the PHF6 gene. (Human Disease Ontology, DOID_0050681)
Genes: PHF6

## AMYOTROPHIC LATERAL SCLEROSIS 12
A type of ALS caused_by mutation located_in OPTN gene located_in chromosome 10. (Human Disease Ontology, DOID_0060203)
Genes: OPTN

## Inflammatory Bowel Disease 6
Genes: IBD6

